Organism: Homo sapiens
Source: DSigDB
Evidence: PubChem bioassay activity

Targets (3):
- CYP2D6 (cytochrome P450 family 2 subfamily D member 6 (gene/pseudogene)): Potency 10.0 uM
- EHMT2 (euchromatic histone lysine methyltransferase 2): Potency 29.9349 uM
- TDP1 (tyrosyl-DNA phosphodiesterase 1): Potency 29.8554 uM

Compound: carbetapentane
